acetate formation from acetyl-CoA II
Mus musculus, MouseCyc, ConsensusPathDB

Genes (1):
- Acsl1 (acyl-CoA synthetase long-chain family member 1)
